Organism: Homo sapiens
Source: Enrichr library Virus-Host PPI P-HIPSTer 2020
Set type: human proteins that interact, or are predicted to interact, with a virus or viral protein
Resource: http://phipster.org/

Genes (11):
- CTNNB1 (catenin beta 1)
- GRB2 (growth factor receptor bound protein 2)
- HSPA4 (heat shock protein family A (Hsp70) member 4)
- RRM2B (ribonucleotide reductase regulatory TP53 inducible subunit M2B)
- ATM (ATM serine/threonine kinase)
- SRC (SRC proto-oncogene, non-receptor tyrosine kinase)
- BAG3 (BAG cochaperone 3)
- RRM2 (ribonucleotide reductase regulatory subunit M2)
- STAT3 (signal transducer and activator of transcription 3)
- STAT1 (signal transducer and activator of transcription 1)
- APP (amyloid beta precursor protein)

Set: Human gammaherpesvirus 8 ORF60 (gene: ORF60)
